Organism: Mus musculus
Source: miEAA, miRBase Family precursor

microRNAs (5):
mmu-mir-3473b mmu-mir-3473d mmu-mir-3473a mmu-mir-3473f mmu-mir-3473c

microRNA set: mir-3473
